glucose intolerance
Mus musculus, Alliance of Genome Resources disease annotations

A pathological state in which BLOOD GLUCOSE level is less than approximately 140 mg/100 ml of PLASMA at fasting, and above approximately 200 mg/100 ml plasma at 30-, 60-, or 90-minute during a GLUCOSE TOLERANCE TEST. This condition is seen frequently in DIABETES MELLITUS, but also occurs with other diseases and MALNUTRITION.

Identifier: DOID:10603
Synonyms: glucose intolerances; glucose malabsorption; impaired glucose tolerance; impaired glucose tolerances; malabsorption of glucose
Parent terms: is a hyperglycemia
Evidence codes: IEA electronic annotation

Associated genes (17):
- Plac8 (placenta-specific 8): marker via orthology, IEA based on Plac8 (Rno)
- Lepr (leptin receptor): implicated via orthology, IEA based on Lepr (Rno)
- Pax6 (paired box 6): implicated via orthology, IEA based on PAX6 (Hsa)
- Lep (leptin): implicated via orthology, IEA based on Lep (Rno)
- Neurod1 (neurogenic differentiation 1): implicated via orthology, IEA based on NEUROD1 (Hsa)
- Apoc3 (apolipoprotein C-III): implicated via orthology, IEA based on APOC3 (Hsa)
- Hnf1a (HNF1 homeobox A): implicated via orthology, IEA based on HNF1A (Hsa)
- Neurog3 (neurogenin 3): implicated via orthology, IEA based on NEUROG3 (Hsa)
- Adipor2 (adiponectin receptor 2): marker via orthology, IEA based on Adipor2 (Rno)
- Ccl5 (C-C motif chemokine ligand 5): marker via orthology, IEA based on CCL5 (Hsa)
- Slc27a1 (solute carrier family 27 (fatty acid transporter), member 1): marker via orthology, IEA based on Slc27a1 (Rno)
- Prdx3 (peroxiredoxin 3): marker via orthology, IEA based on Prdx3 (Rno)
- Coq2 (coenzyme Q2 4-hydroxybenzoate polyprenyltransferase): marker via orthology, IEA based on Coq2 (Rno)
- Pon1 (paraoxonase 1): implicated via orthology, IEA based on PON1 (Hsa)
- Wfs1 (wolframin ER transmembrane glycoprotein): implicated via orthology, IEA based on Wfs1 (Rno)
- H2-Aa (histocompatibility 2, class II antigen A, alpha): implicated via orthology, IEA based on HLA-DQA1 (Hsa)
- Hspd1 (heat shock protein 1 (chaperonin)): implicated via orthology, IEA based on HSPD1 (Hsa)
